Organism: Gallus gallus
Source: Gene Ontology annotations
Aspect: biological process
Evidence codes: IEA electronic annotation

Genes annotated directly: involved in, IEA (5):
DNMT1, NFATC1, NFATC2, NFATC3, PDCD4

GO term: negative regulation of vascular associated smooth muscle cell differentiation
Any process that stops, prevents or reduces the frequency, rate or extent of vascular smooth muscle cell differentiation.
Identifier: GO:1905064
Synonyms: down regulation of vascular associated smooth muscle cell differentiation; down regulation of vascular smooth muscle cell differentiation; down regulation of VSMC differentiation; down-regulation of vascular associated smooth muscle cell differentiation; down-regulation of vascular smooth muscle cell differentiation; down-regulation of VSMC differentiation
Parent terms: is a negative regulation of smooth muscle cell differentiation; is a regulation of vascular associated smooth muscle cell differentiation
Regulates: negatively regulates vascular associated smooth muscle cell differentiation
